Organism: Homo sapiens
Source: TISSUES (Jensen lab), knowledge channel; confidence from 1 to 5
Aspect: BrendaTissueOBO

Genes annotated directly (1):
- KLF6 (KLF transcription factor 6): confidence 4, UniProtKB-RC

Term: hepatic stellate cell
Hepatic stellate cells are pericytes found in the perisinusoidal space (a small area between the sinusoids and hepatocytes) of the liver. The stellate cell is the major cell type involved in liver fibrosis, which is the formation of scar tissue in response to liver damage.
Identifier: BTO:0002741
Parent terms: is a pericyte; is a nonparenchymal liver cell
